GO term: cellular response to calcium ion
Species: Dictyostelium discoideum
Database: Gene Ontology annotations
Description: Any process that results in a change in state or activity of a cell (in terms of movement, secretion, enzyme production, gene expression, etc.) as a result of a calcium ion stimulus.
Identifier: GO:0071277
Synonyms: cellular response to Ca2+ ion
Parent terms: is a response to calcium ion; is a cellular response to metal ion
Child terms with annotated genes: cell motility in response to calcium ion (1)
Aspect: biological process
Evidence codes: IBA biological aspect of ancestor; IDA direct assay; IEA electronic annotation

Genes annotated directly (7):
- cpnB-1 (copine B): involved in, IDA PMID:30012091; IBA; IEA
- cpnF (copine F): involved in, IBA
- cpnB-2 (copine B): involved in, IDA PMID:30012091; IBA; IEA
- cpnD (copine D): involved in, IBA; IEA
- cpnE (copine E): involved in, IDA PMID:30012091; IBA; IEA
- cpnC (copine C): involved in, IDA PMID:30012091; IBA; IEA
- cpnA (copine A): involved in, IDA PMID:30012091; IBA

Further genes annotated to more specific terms (1):
- iplA (Ca2+ channel)
